Organism: Homo sapiens
Source: Harmonizome dataset Tabula Sapiens Gene-Cell Associations
Set type: cell type
Association: gene-cell type associations by differential expression of gene across cell types
Measurement: gene expression by RNA-seq

Genes (100):
- ADCYAP1 (adenylate cyclase activating polypeptide 1)
- UTS2 (urotensin 2)
- MOBP (myelin associated oligodendrocyte basic protein)
- TPSAB1 (tryptase alpha/beta 1)
- HPGDS (hematopoietic prostaglandin D synthase)
- GCSAML (germinal center associated signaling and motility like)
- MRGPRX2 (MAS related GPR family member X2)
- SOCS1 (suppressor of cytokine signaling 1)
- KIT (KIT proto-oncogene, receptor tyrosine kinase)
- CTSG (cathepsin G)
- OR14L1 (olfactory receptor family 14 subfamily L member 1)
- BATF (basic leucine zipper ATF-like transcription factor)
- CMA1 (chymase 1)
- HPGD (15-hydroxyprostaglandin dehydrogenase)
- CALB2 (calbindin 2)
- SLC18A2 (solute carrier family 18 member A2)
- TPSD1 (tryptase delta 1)
- CD274 (CD274 molecule)
- ENTHD1 (ENTH domain containing 1)
- MIIP (migration and invasion inhibitory protein)
- PTGS1 (prostaglandin-endoperoxide synthase 1)
- ADAM8 (ADAM metallopeptidase domain 8)
- IL33R (interleukin 33 receptor)
- SIGLEC6 (sialic acid binding Ig like lectin 6)
- NTRK1 (neurotrophic receptor tyrosine kinase 1)
- BEGAIN (brain enriched guanylate kinase associated)
- PRKX (protein kinase cAMP-dependent X-linked catalytic subunit)
- CDC42EP3 (CDC42 effector protein 3)
- CFAP54 (cilia and flagella associated protein 54)
- RGS17 (regulator of G protein signaling 17)
- SLC24A3 (solute carrier family 24 member 3)
- HEY1 (hes related family bHLH transcription factor with YRPW motif 1)
- AQP11 (aquaporin 11)
- GATA1 (GATA binding protein 1)
- RAB33A (RAB33A, member RAS oncogene family)
- ACOT7 (acyl-CoA thioesterase 7)
- SYAP1 (synapse associated protein 1)
- AREG (amphiregulin)
- NSMCE1 (NSE1 component of SMC5/6 complex)
- GZMB (granzyme B)
- IL18R1 (interleukin 18 receptor 1)
- AP1S3 (adaptor related protein complex 1 subunit sigma 3)
- RHOH (ras homolog family member H)
- RGS1 (regulator of G protein signaling 1)
- STXBP6 (syntaxin binding protein 6)
- SRGN (serglycin)
- GATA2 (GATA binding protein 2)
- PIM2 (Pim-2 proto-oncogene, serine/threonine kinase)
- FTH1 (ferritin heavy chain 1)
- KIAA1549 (KIAA1549)
- EGLN1 (egl-9 family hypoxia inducible factor 1)
- TNFRSF18 (TNF receptor superfamily member 18)
- NFE2L3 (NFE2 like bZIP transcription factor 3)
- GPR65 (G protein-coupled receptor 65)
- VWA5A (von Willebrand factor A domain containing 5A)
- SAMSN1 (SAM domain, SH3 domain and nuclear localization signals 1)
- KIF13B (kinesin family member 13B)
- SLC44A1 (solute carrier family 44 member 1)
- ADGRE2 (adhesion G protein-coupled receptor E2)
- ARL4C (ARF like GTPase 4C)
- ATP8B4 (ATPase phospholipid transporting 8B4 (putative))
- NDEL1 (nudE neurodevelopment protein 1 like 1)
- SPOCK3 (SPARC (osteonectin), cwcv and kazal like domains proteoglycan 3)
- ITGAX (integrin subunit alpha X)
- PDCD1LG2 (programmed cell death 1 ligand 2)
- RNF130 (ring finger protein 130)
- DUSP14 (dual specificity phosphatase 14)
- IL4R (interleukin 4 receptor)
- TNFRSF9 (TNF receptor superfamily member 9)
- TPSG1 (tryptase gamma 1)
- CTTNBP2 (cortactin binding protein 2)
- ALOX5AP (arachidonate 5-lipoxygenase activating protein)
- PHACTR4 (phosphatase and actin regulator 4)
- TAL1 (TAL bHLH transcription factor 1, erythroid differentiation factor)
- WNK3 (WNK lysine deficient protein kinase 3)
- GALC (galactosylceramidase)
- NCS1 (neuronal calcium sensor 1)
- SGSM3 (small G protein signaling modulator 3)
- SMIM3 (small integral membrane protein 3)
- SLAMF1 (signaling lymphocytic activation molecule family member 1)
- RARA (retinoic acid receptor alpha)
- CTNNBL1 (catenin beta like 1)
- JARID2 (jumonji and AT-rich interaction domain containing 2)
- NMT2 (N-myristoyltransferase 2)
- AGPAT5 (1-acylglycerol-3-phosphate O-acyltransferase 5)
- MCTP2 (multiple C2 and transmembrane domain containing 2)
- DEXI (Dexi homolog)
- TNIK (TRAF2 and NCK interacting kinase)
- SYTL3 (synaptotagmin like 3)
- STARD10 (StAR related lipid transfer domain containing 10)
- ANKRD9 (ankyrin repeat domain 9)
- ARHGAP18 (Rho GTPase activating protein 18)
- TRIM63 (tripartite motif containing 63)
- TNFRSF4 (TNF receptor superfamily member 4)
- NRROS (negative regulator of reactive oxygen species)
- DUSP10 (dual specificity phosphatase 10)
- LEO1 (LEO1 component of Paf1/RNA polymerase II complex)
- SLC7A5 (solute carrier family 7 member 5)
- LXN (latexin)
- ATP2A3 (ATPase sarcoplasmic/endoplasmic reticulum Ca2+ transporting 3)

Set: Skin-mast cell
mast cell from skin associated with CL_0000097 (Tabula Sapiens)
